# GO0040011 locomotion

Organism: Mus musculus
Source: miEAA, miRWalk GO mature

microRNAs (13):
- mmu-let-7b-5p
- mmu-miR-181a-5p
- mmu-miR-190a-5p
- mmu-miR-19b-3p
- mmu-miR-223-3p
- mmu-miR-24-3p
- mmu-miR-26a-5p
- mmu-miR-301b-3p
- mmu-miR-34b-5p
- mmu-miR-425-5p
- mmu-miR-541-5p
- mmu-miR-7b-5p
- mmu-miR-9-5p
